Organism: Homo sapiens
Source: ChEA3 tissue library, endocrine glands
Content: genes co-expressed with the factor in samples of this tissue

Co-expressed genes (300):
RP1-283E3.4 AGBL2 EPHA10 WDR89 FLAD1 RP11-848P1.9 BCL2L15 WHAMMP3 ODCP OAS1 ARMH4 AC093642.5 ZNF774 MTX1 CHL1 RP11-465B22.3 GADL1 INSL6 GPATCH1 C4BPA IAPP DHX29 HMGB1P39 UTS2B HLA-J
SBSPON RP11-69M1.3 RPL13P12 OPRK1 PDIA5 PIGL KCNC2 LINC00674 THTPA LRRC37A6P ALDH8A1 RP11-280O24.3 ZFP92 RP11-522B15.6 RPL23AP82 RP11-560G2.2 TRPM8 RP11-745A24.2 DCC ZNF969P CYP4F22 ADGRG4 PHKG2 CTD-2301A4.1 GGTA1P
RP11-606M12.1 ZC3H6 HNRNPA1P40 RP11-96L14.7 RP11-254B13.4 ZNF573 TBPL2 GBGT1 TRIM34 ACVR2A CHRM2 CROCCP3 GOLGA6L22 CACNA1G CCM2 KLRG1 SPAAR ST3GAL2 NUCLEOLINP1 RP11-209A2.1 ZNF404 ZNF584 ZDHHC12 TACR2 NSUN6
GCC1 TMIGD2 AC073065.3 POLN DUXAP7 B9D1 SCML4 VMAC DUSP19 DHRS7B ZNF593 MYB CTC-512J14.7 ZNF90P1 CD180 PRMT2IP ZNF358 FAM174C ZNF7 ODAD1 ZCCHC17 TBC1D27P ZNF710 GADD45G SRRD
TPTEP1 MRPS9 RPL8P2 PIWIL3 MSANTD1 CFL1P2 CXXC4 WDR54 CTD-3105H18.18 NVL RP11-382D8.5 ZNF492 WASH2P FAM204A RNF170 LYSET RP11-705C15.2 AL356289.1 GUSBP2 NDUFA8 RP11-23J18.1 TLR6 PITPNA ZNF154 SYN3
CHEK2 SERPINI2 MTCO1P14 DNASE1L3 CLXN UGT3A1 HMCN2 TMPRSS3 CA14 ZC3H12B MICOS13 HNRNPA1P17 CSNK1A1L TMEM156 NELL1 TLCD4-RWDD3 RBP5 MRPL24 PPP1R14A GPR12 CACNA1F SLC38A9 MOV10L1 SYT9 ZDHHC8BP
RP11-232D9.2 CCT6P2 ENTR1P2 GXYLT1P2 RP11-815J4.5 XTBD1P1 AC005019.2 PPM1F EEF1GP8 AC073464.4 CYP2B7P LAX1 EHHADH MYT1L RP3-370M22.8 GFRAL NUP54 FBXW4P1 CCL23 TMEM67 ORM2 EXOC3L2 MYOZ3 SCAND2P ENKUR
TFIP11 MRPL14 ZNF891 HIGD1AP1 TUBBP1 RP11-404O13.4 ZNF780A BMS1P2 DCAKD PPP5C CACNB4 CNOT7P1 ZNF18 ZIK1P1 GRIA3 RASSF1 SPRYD4 ZNF425 ARHGAP17 HOXB8 KCTD19 ELOCP33 RRN3P1 RP4-635E18.9 DGUOK
CLEC18A STX18 ACTG1P11 ACTG1P2 ZBED5 EIF4E2 ENTREP3 BRD7P2 MCTS1 CA5A CXorf38 RP11-270M14.1 ANPEP TP53I13 RPL23AP43 ZSCAN10 TMEM88 PLXDC1 ZNF257 RNASEH2C GRK7 PMM2 GMEB1 USP38 CAPN13
ATP1B4 RP5-859M6.1 AP002381.2 RP5-994D16.11 PIGW OSBPL6 LMX1B ZNF215 CTD-2184D3.1 CFAP91 CPT2 RIMKLA ZNF660 HDAC4 LRRC37A16P HSD17B2 RWDD3 MKRN3 FAM149B1 RP11-352E6.2 CCDC157 DLEU1 CTD-2086L14.1 OR6M3P SERTAD3
DECR2 ZNF135 GINS4 MTCO2P12 APOBEC3A KRABD4 RP11-33B1.1 ERVMER34-1 LRRC37BP1 SUZ12P1 TRAJ54 TMEM185A RP11-134G8.6 ANKRD62 DPY19L2P2 SMCP ZNF321P SLC71A3P RPL29P19 TUBG2 IQCF4P ATP8A2P1 ACTG1P17 AL353662.1 WASL
CD2BP2 RP11-475C16.1 TDRD1 SCHIP1 RAB3A RPL23AP87 OR5AK2 CYP4A26P DCAF4L1 SMIM10L2B FAM180B SEC14L3 RP11-313J2.1 ADPRHL1 EXO5 SLC61A1 OR7E101P AFF3 RP11-513O17.1 CCDC167 TOX3 RP11-746M1.2 ERVK3-1 DAMA-236L13.20 NFKB1

Transcription factor: ZNF385C (zinc finger protein 385C)
